blood vessel endothelial cell migration involved in intussusceptive angiogenesis
Rattus norvegicus, Gene Ontology annotations

The orderly movement of endothelial cells into the extracellular matrix in order to form new blood vessels during intussusceptive angiogenesis.

Identifier: GO:0002044
Parent terms: is a blood vessel endothelial cell migration; part of intussusceptive angiogenesis
Aspect: biological process
Evidence codes: ISO sequence orthology

Genes annotated directly (1):
- Lemd3 (LEM domain containing 3): acts upstream of or within, ISO
